sensory perception of mechanical stimulus
Gallus gallus, Gene Ontology annotations

The series of events required for an organism to receive a sensory mechanical stimulus, convert it to a molecular signal, and recognize and characterize the signal. This is a neurological process.

Identifier: GO:0050954
Synonyms: mechanosensory perception; perception of mechanical stimulus
Parent terms: is a sensory perception
Child terms with annotated genes: sensory perception of sound (62); detection of mechanical stimulus involved in sensory perception (13); sensory perception of touch (2)
Aspect: biological process
Evidence codes: IEA electronic annotation; ISS sequence or structural similarity

Genes annotated directly (1):
- TMC7 (transmembrane channel like 7): involved in, IEA; ISS

Further genes annotated to more specific terms (67):
A0A8V0YX67, ADGRV1, ATP6V0A4, ATP8B1, BSND, CABP4, CACNA1D, CDC14A, CDC14B, CEMIP, CHRNA10, CLRN1, CLRN2, CLRN3, COCH, COL1A1, CRYM, DCDC2, EPS8L2, FZD4, GRM7, GRXCR1, HOMER2, HOXA1, KCNA1,
KCNQ1, KIT, LHFPL3, LHFPL4, LHFPL5, LOC395944, LOXHD1, LRIG1, LRIG2, LRP2, MIR455, MYO1A, MYO3A, MYO3B, MYO7A, NPR2, OTOF, OTOS, P2RX2, PCDH15, PDZD7, PTPRQ, RIPOR2, ROR1, SLC26A5,
SLC52A3, TECTA, TMC1, TMC2, TMEM120A, TMEM63B, TMEM87B, TMIE, TMPRSS3, TRPA1, TSPEAR, USH1C, USH1G, USH2A, USP53, WFS1, WHRN
